Organism: Caenorhabditis elegans
Source: TransmiR v3, ChIP-seq

Level 1: binding at a predicted promoter (100):
cel-mir-4809, cel-mir-5549, cel-mir-47, cel-mir-4816, cel-mir-5592-2, cel-mir-1, cel-mir-8197, cel-mir-4924, cel-mir-4812, cel-mir-261, cel-lin-4, cel-mir-71, cel-mir-790, cel-mir-1824, cel-mir-60, cel-mir-2216, cel-mir-2218b, cel-mir-8205, cel-mir-39, cel-mir-4813, cel-mir-1829c, cel-mir-8192, cel-mir-80, cel-mir-239a, cel-mir-42,
cel-mir-50, cel-mir-5552, cel-mir-86, cel-mir-4933, cel-mir-5546, cel-mir-1018, cel-mir-72, cel-mir-4810a, cel-mir-799, cel-mir-239b, cel-mir-4923a, cel-mir-254, cel-mir-8208, cel-mir-36, cel-mir-271, cel-mir-246, cel-mir-4810b, cel-mir-2221, cel-mir-249, cel-mir-35, cel-mir-1829a, cel-mir-2220, cel-mir-40, cel-mir-37, cel-mir-2218a,
cel-mir-87, cel-mir-4929, cel-mir-5595, cel-mir-1828, cel-mir-1829b, cel-mir-41, cel-mir-1019, cel-mir-4938, cel-mir-8206, cel-mir-1830, cel-mir-84, cel-mir-4808, cel-mir-44, cel-mir-4936, cel-mir-5545, cel-mir-2217b-2, cel-mir-4925, cel-mir-243, cel-mir-52, cel-mir-53, cel-mir-354, cel-mir-4806, cel-mir-5550, cel-mir-43, cel-mir-2,
cel-mir-4807, cel-mir-8212, cel-mir-78, cel-mir-2217b-3, cel-mir-48, cel-mir-4932, cel-mir-58a, cel-mir-356b, cel-mir-356a, cel-mir-4921, cel-mir-8211, cel-mir-2211, cel-mir-82, cel-mir-8190, cel-mir-34, cel-mir-4920, cel-mir-8209, cel-mir-1833, cel-mir-4927, cel-mir-2953, cel-mir-4923b, cel-mir-38, cel-mir-8186-1, cel-mir-1832a, cel-mir-269

Level 2: binding at a promoter supported by high-throughput data (24):
cel-mir-8186-2, cel-mir-59, cel-mir-64, cel-mir-229, cel-mir-250, cel-mir-2213, cel-mir-66, cel-mir-2215, cel-mir-4934, cel-mir-79, cel-mir-2207, cel-mir-55, cel-mir-228, cel-mir-241, cel-mir-51, cel-mir-45, cel-mir-392, cel-mir-56, cel-mir-5551, cel-let-7, cel-mir-65, cel-mir-61, cel-mir-800, cel-mir-54

Transcription factor: nurf-1 (Bromo domain-containing protein;Bromodomain-containing protein;DDT domain-containing protein;Nucleosome-remodeling factor subunit NURF301;Nucleosome-remodeling factor subunit NURF301-like)
